Disease: Pseudofolliculitis Barbae
Species: Homo sapiens
Database: Rat Genome Database disease ontology annotations
Identifier: DOID:9006643
Synonyms: ingrown hairs; KRT75-RELATED CONDITION; PFB; Pili Incarnati
Parent terms: is a hair disease
Evidence codes: EXP inferred from experiment; IAGP association of genotype and phenotype

Genes annotated directly (1):
- KRT75 (keratin 75): EXP from CTD; IAGP from ClinVar | susceptibility, IAGP from OMIM
